Organism: Homo sapiens
Source: Harmonizome dataset DisGeNET Gene-Disease Associations
Set type: disease
Association: gene-disease associations curated from genetic association studies
Measurement: genetic association by data aggregation from genome-wide association and other genetic association studies

Genes (9):
- KISS1R (KISS1 receptor)
- GNRHR (gonadotropin releasing hormone receptor)
- LHB (luteinizing hormone subunit beta)
- GNRH1 (gonadotropin releasing hormone 1)
- KISS1 (KiSS-1 metastasis suppressor)
- GHRH (growth hormone releasing hormone)
- CSHL1 (chorionic somatomammotropin hormone like 1)
- TACR3 (tachykinin receptor 3)
- NR5A1 (nuclear receptor subfamily 5 group A member 1)

Gene set: Isolated Lutropin Deficiency (Disorder)
Link: https://www.disgenet.org/browser/0/1/0/C0271582
